Organism: Schizosaccharomyces pombe
Source: PomBase single-locus phenotype annotations

Genes whose perturbation gives this phenotype (2):
- sgo2 (shugoshin Sgo2): sgo2delta (deletion, microscopy) PMID:28178520
- spc7 (outer kinetochore KNL network protein, KNL-1 family member, blinkin, Spc7): spc7-9TA (amino_acid_mutation, Not assayed or wild type, Chromatin immunoprecipitation experiment) PMID:22521786

Further genes annotated to more specific terms (2):
pds5, hrk1

Phenotype: decreased protein localization to centromere during mitotic metaphase
A cell phenotype observed in the vegetative growth phase of the life cycle in which the localization of a protein to the centromere of a chromosome is decreased during metaphase of the mitotic cell cycle.
Identifier: FYPO:0003002
Synonyms: decreased protein localisation to centromere during mitotic metaphase; decreased protein localisation to chromosome, centromeric region during mitotic metaphase; decreased protein localization to centromere during metaphase during vegetative growth; decreased protein localization to chromosome, centric region during mitotic metaphase; decreased protein localization to chromosome, centromeric region during mitotic metaphase; reduced protein localization to centromere during mitotic metaphase
Parent terms: is a decreased protein localization to centromere during vegetative growth; is a abnormal protein localization to centromere during mitotic metaphase
Child terms with annotated genes: decreased protein localization to centromeric chromatin during mitotic metaphase (2)
